Organism: Homo sapiens
Source: ChEA3 tissue library, upper GI
Content: genes co-expressed with the factor in samples of this tissue

Co-expressed genes (300):
CTD-2014B16.2 NPFFR2 AC108059.1 RP11-667F9.1 RP11-560I19.2 IGHV3-73 SLC12A1 MCF2 GALNT8 RP4-604A21.1 RPL26P30 TEKT3 RP11-44F14.1 ONECUT1 RP11-234N17.1 SSX2 AC093107.7 PPP1R36 MYPN PIGBOS1 PACRG RP11-599B13.6 RP11-159J3.1 ACTMAP CNOT10
FER1L5 RP11-461G12.2 YWHAEP7 STOML2 C1GALT1 RFPL3S CTBP2 TFAP2B RP11-248J23.5 KASH5 TLNRD1 RPL21P119 C10orf53 NRAP RP11-615I16.1 ZNF551 QPCTL CCDC163 THAP6 GPR135 AC133965.1 HPCA CCDC40 OSR2 MAP3K13
TRIM71 AC104076.2 TPRG1L FUOM PIM2 OPRK1 ALG14 NUDT7 BTBD10P2 SLC25A31 PEX2 IMPG2 ID4 RP11-109L13.1 RP11-569A2.2 CTD-2090I13.3 PDP2 AP000568.2 ZBTB21 OR8B5P FAXDC2 RPL7AP10 SFTPD UGT8 SLC30A9
PRR22 SLAIN2 NATD1 ADORA2A MRPL28 SLC9C2 MARCHF3 TLCD4 OR1N2 SOCS5P2 RP4-535B20.2 RP11-158I3.1 CUL2 CA1 CD46P1 C16orf78 HMGB1P37 SLC35G1 RP11-299H22.3 MCOLN3 RAB33A TPT1P8 OR7E101P LRRC72 AC008686.1
RP11-7F17.1 THAP1 DENND2D ABC13-47656900H15.1 CNBD2 RHOU SFT2D1 GATA1 GDPD4 GTF2A2 FRG2B GS1-393G12.13 DNPH1 RP11-771F20.1 ZFX SSX1 MOCS2 NR4A2 CDH18 OSGIN2 GRIA1 CA8 RP11-407P2.1 PPP1R2B SDHB
CTC-512J14.5 RPL21P71 FIS1 RP11-166B2.1 SLC38A11 NTRK2 RP1-130L23.1 CTB-50L17.10 GNRH1 AC022210.2 RP1-181J22.1 AC090154.1 DYNC1LI1 RP11-864G5.1 VTN UBTD2 RP11-235E17.2 HMGN1P8 NUP62 SYAP1 TPST1 MARCHF9 CCER2 POP5 ZDHHC23
RGS17 SLC12A3 PHC1 EML1 MFSD2B METTL26 PIGH GOLGA7 KCNT1 RAB5A GCNT2 SSX2B TNRC18P2 FTH1P8 ZNF648 HLA-DOA MROH9 SLC22A4 C6orf118 RPSAP26 LORICRIN PSMG4 RPL21P2 RP11-119H12.1 MRM2
NOP10 RPSAP15 AC092155.1 SCNN1G JADE3 IRGM CHST2 SHARPIN KIAA0825 RPSAP45 CTD-2192J16.20 TSLIG3B PIGX CFC1 ZNF470 MYPOP C2orf69 RPL31P11 SNX17 FIBP ZNF28 MTCYBP18 GHRL RP11-346D6.4 TFCP2
STAP1 GALC NPTX1 ANKRD9 GABRA4 CCDC9B RPS4XP5 CTD-3006G17.2 HSD17B4 NDUFS5 LSM1 CTAGE4 RP11-474G23.1 CPN1 PINLYP MTCO1P2 RP11-744K17.8 GOLT1B APLNR RP11-438J1.1 PLCL1 RPL7P24 ALG1 ARPIN DNAJB7
BABAM2 RPL23AP49 CACNA1F RP11-524O24.2 VASH1 CTD-2192J16.15 HNRNPH2 OPCML APOBEC4 ANKIB1 C11orf71 ANK1 DNAJC4 RTL8B SLC66A3 GFRA3 PHLDB3 DET1 SLC5A1 GRIK4 BNIP3L FFAR3 CTDSP1 TEDC2 AOC2
RBX1 UBE2D1 SNRPD3 ZNF204P FAAP24 CTD-2568A17.1 NKX2-2 NDUFB5P1 ETFB EGLN3 REV3L RNF39 RPL21P38 CFAP52 CIDECP1 SYNJ1 NAT16 BCS1L LNPK MRRF CRIP1 RALGPS1 HS2ST1 BICRA RP11-574M7.1
MORN2 BMP2K LHFPL3 NMI C1D SLC4A1 RPS6P16 RP5-988G15.1 ACAP2 SLC1A6 CYP21A2 POMT1 RAPGEF2 RP11-745O10.4 SLC18A2 DUSP18 IRX5 HRG SPTSSB VWA7 ST8SIA5 THBS3 TSGA13 PLEKHA8 MAN2A2

Transcription factor: SOX6 (SRY-box transcription factor 6)
